microRNA set: leukocyte differentiation (GO:0002521)
Species: Rattus norvegicus
Database: miEAA, GO Annotations indirect mature

microRNAs (1):
- rno-miR-133a-5p
